Organism: Homo sapiens
Source: Harmonizome dataset Phosphosite Textmining Biological Term Annotations
Set type: biological term
Association: protein-biological term associations by occurrence of biological term in abstracts of publications describing phosphosite on protein
Measurement: association by text-mining

Genes (77):
RELA KRT18 MAVS BCL2L11 LAT FBXO5 CDCA8 PPP1CA CEBPB DNM1 TP53 RBL2 FBXO43 MLKL MCM4 H2AX WEE2 CDKN1B MCL1 PRKAA1 PRKAA2 VIM CSNK2A1 KHDRBS3 EGFR
SLC6A4 MELK TTK MAPK1 PRKCD MAPK3 NIFK RB1 CAV2 BCL2 TLK1 FLT3 EEF2 APP PRDX1 RPA2 CEBPA GSK3B H3C1 TOPBP1 PTPN2 PRKCB ATM STMN1 RIPK3
CHEK1 EZH2 RPS6KB1 BAD CHEK2 FADD POLR2A MAPT AURKA RPS6 CDK4 PLK1 EIF5 IRS1 CDK1 HMGA1 NPM1 NDC80 APC MYOD1 PGAM1 NUDC AKT1 HMGN1 CDC25C
HOXA9 SREBF1

Set: arrested
